# type I interferon receptor binding

Organism: Sus scrofa
Source: Gene Ontology annotations
Aspect: molecular function
Evidence codes: IBA biological aspect of ancestor

Binding to an interferon-type I receptor, a heterodimeric complex composed of an alpha subunit (IFNAR1) and a beta subunit (IFNAR2).

Genes annotated directly: enables, IBA (18):
- A0A4X1W6J7
- A0A5G2QHB7
- A0A8W4F7R3
- IFN-ALPHA-1 (interferon-alpha-1)
- IFN-ALPHA-10 (interferon-alpha-10)
- IFN-ALPHA-15 (interferon-alpha-15)
- IFN-ALPHA-8 (interferon-alpha-8)
- IFN-DELTA-2 (interferon-delta-2)
- IFN-DELTA-6 (interferon-delta-6)
- IFN-OMEGA-2 (interferon-omega-2)
- IFN-OMEGA-5 (interferon omega 7)
- IFN-OMEGA-7 (interferon omega 7)
- IFNB1 (interferon beta 1)
- IFNE (interferon epsilon)
- LOC100155760 (interferon omega 1)
- LOC100156936 (interferon alpha-11)
- LOC100737904 (interferon alpha-1-like)
- P49879

Identifier: GO:0005132
Synonyms: interferon-alpha/beta receptor binding
Parent terms: is a cytokine receptor binding; is a protein-containing complex binding
